Organism: Rattus norvegicus
Source: Rat Genome Database Pathway Ontology annotations
Evidence codes: ISO sequence orthology

Genes annotated directly (2):
- Ptgs1 (prostaglandin-endoperoxide synthase 1): ISO from SMPDB; ISO PMID:23719833
- Ptgs2 (prostaglandin-endoperoxide synthase 2): ISO from SMPDB; ISO PMID:23719833

Genes annotated directly: ISO from SMPDB (25):
Ltc4s Cyp2e1 Cyp2j4 Ptgis Gpx1 Pla2g4b Alox15 Cyp4f18 Alox5 Ggt1 Cyp2b3 Cyp4f6 Alox12 Ephx2 Lta4h Alox15b Prxl2b Cbr1 Tbxas1 Ptgds Cyp2c79 Alox12b Akr1c3 Ptges Cyp2u1

Further genes annotated to more specific terms (28):
- Abcb1a (ATP binding cassette subfamily B member 1A)
- Abcc1 (ATP binding cassette subfamily C member 1)
- Abcc2 (ATP binding cassette subfamily C member 2)
- Abcc3 (ATP binding cassette subfamily C member 3)
- Abcc4 (ATP binding cassette subfamily C member 4)
- Abcc5 (ATP binding cassette subfamily C member 5)
- Abcg2 (ATP binding cassette subfamily G member 2)
- Cyp1a2 (cytochrome P450, family 1, subfamily a, polypeptide 2)
- Cyp2d4 (cytochrome P450, family 2, subfamily d, polypeptide 4)
- Cyp3a2 (cytochrome P450, family 3, subfamily a, polypeptide 2)
- Dnajb11 (DnaJ heat shock protein family (Hsp40) member B11)
- Erp29 (endoplasmic reticulum protein 29)
- Gstp1 (glutathione S-transferase pi 1)
- Gstt1 (glutathione S-transferase theta 1)
- Hsp90b1 (heat shock protein 90 beta family member 1)
- Hspa5 (heat shock protein family A (Hsp70) member 5)
- Hyou1 (hypoxia up-regulated 1)
- Pdia2 (protein disulfide isomerase family A, member 2)
- Pdia4 (protein disulfide isomerase family A, member 4)
- Pdia6 (protein disulfide isomerase family A, member 6)
- Ppib (peptidylprolyl isomerase B)
- Sdf2l1 (stromal cell-derived factor 2-like 1)
- Sult1a1 (sulfotransferase family 1A member 1)
- Sult1e1 (sulfotransferase family 1E member 1)
- Sult2a1 (sulfotransferase family 2A member 1)
- Ugt1a1 (UDP glucuronosyltransferase family 1 member A1)
- Ugt1a6a (UDP glucuronosyltransferase family 1 member A6a)
- Ugt1a9 (UDP glucuronosyltransferase family 1 member A9)

Pathway: paracetamol drug pathway
The pharmacokinetics/pharmacodynamics of paracetamol, a widely used analgesic, known as acetaminophen (APAP). The analgesic effect is believed to be due to the inhibition of prostaglandins biosynthesis. Paracetamol overdose is associated with hepatic toxicity and a leading cause of liver failure. Genetic variations can result in changes in drug availability and can cause differences in the response of the organism to the drug.
Identifier: PW:0001524
Synonyms: acetaminophen drug pathway
Parent terms: is a analgesic and/or antipyretic drug pathway
Child terms with annotated genes: paracetamol pharmacokinetics pathway (29)
